Organism: Homo sapiens
Source: miEAA, miRPathDB Reactome mature

microRNAs (2):
- hsa-miR-133a-5p
- hsa-miR-4494

microRNA set: RHO GTPases Activate Rhotekin and Rhophilins
